Organism: Caenorhabditis elegans
Source: Alliance of Genome Resources disease annotations
Evidence codes: IEA electronic annotation

Associated genes (1):
- sgn-1 (Sarcoglycan complex subunit protein): implicated via orthology, IEA based on SGCD (Hsa), Scgδ (Dme), Sgcd (Mmu)

Disease: dilated cardiomyopathy 1L
A dilated cardiomyopathy that has material basis in mutations in the SGCD gene on chromosome 5q33.2-q33.3.
Identifier: DOID:0110436
Synonyms: CMD1L
Parent terms: is a monogenic disease; is a dilated cardiomyopathy
